# autosomal recessive intellectual developmental disorder 69

Organism: Rattus norvegicus
Source: Rat Genome Database disease ontology annotations
Evidence codes: ISO sequence orthology

An autosomal recessive intellectual developmental disorder that has material basis in homozygous mutation in the ZBTB11 gene on chromosome 3q12.

Genes annotated directly (1):
- Zbtb11 (zinc finger and BTB domain containing 11): ISO from OMIM; ISO from ClinVar PMID:25741868

Identifier: DOID:0081230
Synonyms: mental retardation, autosomal recessive 69; MRT69; NEDMCB; neurodevelopmental disorder with progressive movement abnormalities, cognitive decline, and brain abnormalities; ZBTB11-RELATED CONDITION
Parent terms: is a autosomal recessive intellectual developmental disorder
